# nucleus of the stria terminalis, medial division, ventral part

Organism: Mus musculus (genes given as human orthologs)
Source: Harmonizome dataset Allen Brain Atlas Adult Mouse Brain Tissue Gene Expression Profiles
Set type: tissue
Association: gene-tissue associations by differential expression of gene across tissues
Measurement: gene expression by in situ hybridization

High expression (1098):
GOLGA7 TRAPPC14 CLPP ZSCAN20 FAM185A PDS5B SLC17A9 EEF1D CWH43 BCAP29 PIERCE2 GDPD3 ARHGAP27 ASIC3 GTSF1L WSB1 SLC15A4 HMGB4 SLC45A2 ATXN7L3B APOA1 PDGFRA ALDH18A1 PYY UBE2U
SH3GL3 FGFRL1 SEMA4D TEX22 LRRC15 GNA14 FREY1 C14orf180 ARHGAP23 SARDH SLC40A1 TP73 SH3BGRL AGBL2 LGALS12 RXFP3 PRPF38A ITGA11 RPS6KA2 CRNKL1 MRPL43 GDF15 CPSF4 ECEL1 COP1
CHAC1 MESP1 SPATA19 PRDM1 LPCAT1 PHF13 GPR17 OR5I1 HERC6 FRAT1 MRPL50 SIX3 ASB9 CLK1 NEO1 JAM3 SYT4 TMPRSS11E CEP152 XIRP2 ERAP1 ZFYVE26 PHC3 ZDHHC9 CD36
SRD5A1 REG4 FKBP10 FGF6 ERBIN MED11 NMUR2 EEIG1 BMP10 OR5A1 DYNC2LI1 MMP12 ZBTB14 CD163 POLQ UQCC6 SGCD CD207 GLT6D1 DOP1A TLL2 CCDC27 CRYZL1 XRRA1 SRPX
OIT3 TCF3 FBXL18 ANKRD27 ZWINT CDK2 ZFHX3 DNTT GRIK1 FAM53C PALS2 PROM1 FANCL SERPINB9 GPX1 TXNDC2 KCNK16 PTBP1 SLC25A29 CDC42EP2 APOBEC4 IFI44L UQCC2 OR51A7 HSBP1
KLHL21 IL36A LSM14B ELF1 SUN5 ATP1B4 HPF1 OR2T8 WTIP MAGOHB GPR22 CD300LB PRR9 LEFTY2 BTG4 TYMS EBF2 NEIL1 HSPA13 AR UBE2J1 WDFY4 FOXJ2 TRA2B CCDC169-SOHLH2
P2RY2 IL36R LPAR1 DENND6A GSTZ1 ARVCF CNIH4 SLC12A1 PSMG1 HOXA10 CIB4 USP30 SORCS1 SEM1 JAK1 PILRA CNTLN USP43 CAPN7 MEST FCAMR SENP1 C1QTNF7 GC RFTN1
ANKRD22 SZRD1 CEP63 CSPP1 TPO LINS1 NELL1 ACMSD KANK1 CPNE3 MYO1A CES3 RXFP2 CLEC4M CSF1 GCAT ZBTB5 SNAPC3 GNB3 OR7C1 BIRC2 BTNL2 DOK2 ERG LY9
UCN3 ORMDL1 CD300LG ZNF394 IL1B PNRC2 DYNC2H1 USF1 PLXNB3 TIFA CERS4 ARID3A GAMT NMU MBD3L1 HSPE1 AGPAT4 BRDT ERGIC2 ZNF667 DLG5 CPXM1 ZNF397 EXOSC6 OLIG1
RABIF CHST3 PEX7 SGMS1 KLHL36 IGSF6 PEX3 PJVK TXNDC17 COMMD2 CAPN13 LMOD3 PISD DNAAF9 RTKN FNDC9 POU2F3 CYBB SEC61G MYRF ZNF267 MARCHF7 SLC44A1 CAPN6 BMP4
MYO15A CDK5RAP3 SPCS2 OPALIN TRPV2 TBL3 TM7SF3 STK25 ALOX15 POSTN FAM81B ZNF502 MST1 GPR55 RNF186 TMC2 RALB CSRP1 TMEM179B C4orf33 PCED1B TEX56P C16orf46 TSPAN7 NKAPD1
DCLRE1C AKIRIN1 HORMAD1 ZBTB34 SPAG6 POLE KLHDC10 HAO2 XPO1 TM4SF20 VPS72 AGR2 SEC61A2 HEXB DRC4 VEZF1 WBP1 LRRC10 BAG2 DICER1 FAM50A CEACAM20 KARS1 TMEM229A TCF21
WT1 SNAPC4 SH3BP5L TRIQK BARD1 CCL17 SLC30A5 RNF152 NFATC3 TOR4A PCYOX1 WDR35 C5orf34 CYP2C9 DPEP2 ZNF879 CPB2 ZNF655 GRAMD2B RNF145 PLCD3 RFXANK RGS9BP CASP6 KCNH6
C1orf52 FAM229B PGRMC1 CEBPE RALGDS ZNF518B TMED1 PNOC NAF1 ADAM30 TMC1 ZFP92 QPCTL ERICH3 PLAC8L1 HTR4 TTC38 FHL1 TMEFF2 ADGRG1 PRG3 SART1 KNL1 IL13RA2 KDM5A
CRH NRIP2 VWA5A SF3B1 GALNT2 TP53INP1 PRF1 BRD1 MAJIN EXOC3L2 RAD51B ZNF280C ODF1 TSPO HGH1 MOSMO IL17RD BTLA SPIDR PAK4 AGBL1 RHBG USP29 NOM1 DDX31
DSCAM ZSWIM5 PFN4 CCNA2 PIK3C2G ITGA10 MSLN NRP2 TNFRSF14 PALM3 ARHGEF10 SEPTIN12 TSLP SERAC1 COL11A2 CASP4 CXXC1 CHRNA2 PAPSS2 RPL3L ZFAND6 GSTCD UBE2Z NBAS IRF8
CCNC VSIR PPWD1 SEMA5B GRK5 PRLR ADHFE1 ITGB3 TSR2 SLC44A2 POPDC3 TBC1D10C ULK3 HENMT1 DCT CCT5 ESM1 SSBP1 SLC67A2 TMEM240 SERPINB13 TGFB1 DCHS1 RPS15A ZNF205
ZNF595 CHD1 RUNX2 RFC5 PLPP5 DZIP3 CTC1 TSPAN4 BLOC1S2 CCL25 CCDC15 CCDC6 CAPZA3 XPR1 NUDT7 HAP1 TAGLN2 SLC38A10 HPSE2 UCHL3 PLA2G3 RNF128 RTP4 FAP GPC3
CSPG4 RBM45 ZNF644 IFIT1 NTSR2 TSKU CENPN TP53I11 ANKRD1 TMC6 PIAS4 CDH4 FMO5 TBK1 ZNF839 AGBL3 GPR101 BIRC3 PCDH11X LRTM1 PPAN NFU1 TMX4 NLRC5 MED9
HOXB4 USHBP1 NTAN1 CD180 TRIM42 GAD2 LAMA4 SERINC5 NUDT16 MMP27 TRPC4 FOXS1 GABRG1 NPB LAD1 ASB15 MCAM PLEKHA3 SOX8 CETN2 SLC5A8 C1QC POLR2K C20orf141 NGRN
RHBDL1 SNX30 GLRA2 AGER TAAR5 ZC3H12D ZNF770 PHLPP1 EBF3 IFT74 ANKRD65 F8 OSER1 BCL10 SGO2 FGF4 ZNF778 EFCAB9 BPIFB6 CLIC4 DCP1B PIWIL2 TAS2R41 NUP88 CTTNBP2NL
CHD1L NPHP3 UTP15 GMNC PLXDC2 PRRC2B GPALPP1 CEP170 NMRAL1 NHLRC3 PYGL EGFL7 RHBDL3 MUC6 EPPIN SLC35E3 MAP3K11 PTAFR SNAPC5 SLC13A1 CNOT9 PTPRH ARHGAP4 GPR153 CASD1
PTGFR CIMAP2 ZNF488 SYT1 CREB5 TIAL1 CES4A RER1 NAA30 SMYD1 PNISR SIGIRR TNFSF15 C6orf118 CEP68 GLOD4 NCOA5 WDHD1 GALNT6 BBX PRKX CYP21A2 REV3L EPHA3 UTP4
FBXO47 PRR16 CYYR1 TKTL1 POLR1D CECR2 CACNA1D SGSM1 RNF122 DNAH2 TGDS FTSJ3 CTRL WDR6 NGB LONRF3 ATXN7 SLC16A13 NUP160 KCNJ2 RTL6 FBP2 CELSR3 WRNIP1 CDHR5
GPR50 TICAM1 PSME1 MTTP GNPNAT1 TBX2 SSPOP POLD1 RPL11 SAR1A ATP13A5 PPFIBP2 EPM2AIP1 C14orf39 FAM234B LTBP1 OR51I2 TPPP2 THAP4 PNMA5 MRM2 XIRP1 SMIM5 CDRT4 LHX6
RTL5 TREM2 RAPSN ARID3B HES1 MED16 CCL24 MTM1 FBXL13 TNFAIP2 DDX50 SOX12 RNF183 GIMAP8 RYBP FLT3LG EPS8L2 ZFP82 MRPL40 NECAB1 SLC28A3 SCN5A SIM2 HECA CERS3
BBOX1 GLDN RSBN1L MZT1 NTS COL4A3 POT1 PDLIM5 ALPK3 SPMIP10 S100A6 NOS3 VIT NENF DNAH1 ATF1 ALDOB RPS23 SOCS3 DONSON PNCK MINDY4 NRP1 ZFP30 ZBTB44
IL10RB ALG14 DUSP4 GNG4 WWC2 LOC100506944 RAD54B TMPO FMNL3 BRF2 COX19 CTDP1 PUS7 ANKRD34A KCTD19 RNASE13 CD79B CSN2 MCTP1 SCARB2 ZNF341 NRG4 FSHR AICDA TBC1D14
CD300C GUCY2F MLF1 PHC1 CCDC180 GSTO2 ZFYVE21 PIK3IP1 MYO1H CTH GAL3ST1 MSL1 IGFBPL1 NR0B2 TMEM39B KISS1R SYNGR2 NUP58 NGFR HJV STOX1 ILF3 MAP1S LOC100129924 SNX31
SACK1B SERPINA12 OR8H1 BANK1 TEDC1 APP MAP2K3 AKR1C3 ARPC1B ZMYND10 REC114 LY6H ACVRL1 DNAI4 CCL11 LRRC72 MID2 CEBPA IQCB1 ADAM17 SLC9B2 GKAP1 NTPCR TMEM236 DOCK10
CDR2L ENAM ABCB10 IFITM3 GRTP1 TMPRSS3 FAM114A2 GNAI2 UBE2E1 RNF138 PAK1IP1 ZCWPW2 C19orf38 VAV1 ZNF25 PCDH19 SESN3 ZC3H14 SLF2 PPT1 CCSER1 TMX1 AQP8 TMEM54 OXT
LILRA5 MAGEL2 PTPN1 CBX1 TLR8 RMDN2 GART STAU2 MZF1 INTS14 EED CHSY3 CNGA4 NPY2R EVPL EVI2A TUBGCP2 HADH ZBTB20 ZSWIM6 HAUS6 PLIN4 PHRF1 BLOC1S6 FANCM
RRM1 TMEM215 CDH23 MPV17L2 IDUA PRKG2 CNMD PKHD1L1 TSEN15 SPZ1 ARHGEF16 BPI ASPA GRID1 PAX2 ACER2 PPP1R14C RDH12 ASNSD1 IL18RAP OR11L1 SMURF2 SLC23A3 NUDT17 PABPN1
CTNNA3 KRI1 PDSS1 CACNA2D3 OR4M1 CACUL1 NUDCD1 TSPAN15 MXD3 CLEC12A VSIG2 MRGPRD RAB31 SPAG7 PEA15 FOXM1 GTPBP4 RALYL LENG9 GPR174 WDR43 FXYD4 SGK2 ZNF689 AWAT1
KIAA1328 TRHR BAHCC1 MEOX2 ABCC6 CARHSP1 CYP2J2 DUSP10 RHOT2 SEC61B MFSD1 CPT1B TEX44 LBR PCDHA11 VSIG10L SAMD14 SYT10 GGA1 DOCK6 NUP205 PLEKHG2 PRRT4 RNPEP DLL1
NT5E SRA1 INSYN2A CD300LF OPTC L3MBTL3 HAUS4 RYR3 SNCAIP CNN2 DBR1 PRR18 ASCL1 FRMPD2 PRMT1 NCAPG2 RD3 VAMP3 FBXW10 USP37 AMTN EBPL EXOC3 SCN3A C1QA
HACL1 CDKN2C ERP27 BARHL2 CCR4 HES5 SH3BP2 SPATA24 ECT2 PCNX3 IL6 DMAC2L AP1M2 RBM12 PAK3 GRPR CPA5 CYP1A1 TTBK2 CNTROB SFI1 CTSS ALDH3B1 CCDC83 EIF4G2
EXOSC7 RCN1 TBX6 IGSF8 SHMT1 SEMA5A ADAM12 HAS2 DNASE1L2 SLC17A8 SLC41A2 CPLANE1 UBAC1 DLK1 EDIL3 LOC102723545 AMT NUS1 EVA1B SOX10 SGCZ PDX1 MECP2 ZNF726 ITGAM
NAGK ASB7 SLC16A5 NRSN2 KLHL5 N4BP2L1 PRNP UNC5D OR10A2 SOX11 PGD TJAP1 ZNF467 ASB4 GNPDA2 USP11 ATG2B E2F5 CCNB3 RP1L1 CENPP EDAR RNF212 BRMS1L SYNDIG1
WWOX GPR146 ALDH3A1 LRRC18 TSHB FBXW4 XCR1 AATF MICOS13 ITGB3BP SRD5A2 PROM2 POU3F2 FAM110A HNF4G PPP1R3F SLC22A17 PHF6 OTUD6A C16orf95 CRYBB1 SS18 SAP130 CCDC125 FBN2
MACROD2 PPP6C GHRL CARTPT PRKCSH PAM TSLIG2 NLRP9 CIMAP1A FYB1 SHC4 PCDH8 ISX SAP18 RAB3GAP2 SEZ6L COQ8B INSRR SERPINE2 TRIM21 PGAP1 LRRC41 PPP1R16A CISH UGT8
MS4A2 LCA5 TENT2 ALCAM EDNRB ITGA2B SIGLEC1 NT5C3A RDH16 TLR9 POLL ALMS1 SPEF2 IL18BP ARID5A INPP4B PRDM4 AHCTF1 RBM3 LRRC25 MARCKSL1 TIA1 MLLT1 ENO4 SNX7
OTX1 NCAM2 MGAM SLC32A1 MKNK1 CLU PARVB S100PBP PRSS57 HYPK TMEM222 GPR65 ZNF296 CABYR UGT1A1 SYNPO2L LTO1 RAB4B GATA1 KCNK10 GOLGA5 ADAM29 UTS2 AKNAD1 SMG7
PLA2G4F TBPL2 SETD4 PRPF6 C12orf60 NHERF1 OR1I1 GTF2H3 SPDEF STXBP3 C7orf25 METTL1 NT5DC1 MRPL35 FAM221B DNAJB8 MRNIP SOX2 TBXT ZBED5 PPP6R3 RNF111 FRS2

Low expression (502):
FILIP1L, SCFD2, CFAP119, ARSA, GAL3ST4, OR4D6, RBFA, B3GNT4, ABCA5, HOXD12, HSPB6, NFIB, PRDX4, NFIC, SCUBE3, PHPT1, TEDC2, COX10, SIAH3, SNAP23, HFM1, RNF185, CGAS, PTGIR, TOMM40L,
MOSPD1, MCM9, CCL21, STARD13, TRDN, C1R, NAA20, RARA, DAB2IP, GLMP, BFAR, RIBC1, TCF23, NOBOX, ATP6V1G1, ANAPC13, HNRNPR, PXMP4, VTI1A, AFF1, EPPIN-WFDC6, TMEM221, GRAP2, ARHGAP15, LARP6,
SH3TC1, ARL8B, PTK7, C1orf159, TXNDC15, HOGA1, RBM46, BRCC3, MRPL18, UBE2F, DNAH14, RTN4RL2, AKT1S1, NLRP10, ZNF672, CHCHD5, MGST3, CPN2, OTOP2, SSTR3, B3GALNT2, SLC30A3, RGS6, MYADM, TSLIG3B,
MTCH2, URB2, MRPS25, STK31, SCX, YTHDF1, FRMPD1, A1CF, EPG5, SEC23A, DDX56, TAX1BP1, CIAPIN1, VNN1, ITIH4, TERB2, LSMEM1, RABL3, PRSS38, CASP14, SPRY1, NCBP3, PLAU, GNA13, LYPLA2,
ARHGEF28, FBXO46, REG1A, DDX49, CENATAC, AGXT2, TIRAP, BET1L, IGFN1, IDI1, TMEM217, HMGCLL1, MINPP1, GRIPAP1, TLX3, WNT8B, UNC50, POFUT4, CPEB1, OSGEPL1, TSC22D2, DAPK3, TBC1D22A, OR13D1, ZNF317,
COQ8A, FSTL3, FNDC4, RSRC1, DSN1, TMEM231, ANGPTL6, OR10S1, LOXL2, PSMD2, TMEM106A, GPN2, THG1L, FAM78A, ZBTB48, DND1, TP53INP2, PPM1B, SELENOT, NKAP, ATP6V0D2, NMNAT1, ENDOV, CDV3, METRNL,
CTSK, ATP6V0A4, ETNK2, ABCB6, DRAM2, TMEM60, RIPPLY2, GORAB, TRIM29, SMCR8, METTL13, ORC6, RXFP4, GDF2, PRPF8, GXYLT2, CORO1A, HPD, ADAM32, TSEN2, LIM2, MTERF1, RAD52, VAV2, DCPS,
MARCHF2, MAPKAPK3, YOD1, LMAN2, ZSCAN30, SELENOV, GNMT, RAB19, HELQ, SLC10A3, PIN1, CHPF, KIF1C, BTK, ADAT2, DMGDH, TMEM230, NCF1, RAB4A, SLCO4A1, CIITA, LOC102723903, C8B, GLRX2, LIFR,
ANXA1, PADI1, AOX1, CENPL, CEP85, CHCT1, WWP1, ERBB2, HHIPL2, IKBKB, GLE1, MYOM2, RP1, LRRCC1, SERPINA6, RENBP, SCNN1B, DHX16, IL12B, MDFIC, RBMX, FDXR, NUAK2, OR6A2, COQ6,
SLC25A37, PIGC, PRDM15, GPR18, MME, PTGDR2, PHLDA2, LOC101928761, TRIM72, CD40LG, PRR32, C2orf76, C8orf58, PPP4R3B, WDR44, CCDC178, ALG1, ABCC1, SPTY2D1, MRPS2, DIABLO, CHRNA5, ZFP69, GABPB2, KERA,
RAB34, CABP2, A4GNT, ASGR1, ZNF174, LRRC32, ASPRV1, GPR119, PDPN, COX17, ARTN, C1orf216, CRPPA, HMGCL, TPP1, PSPH, MAB21L4, CCDC33, GDF11, MORN5, MRPS18A, DCAF17, ARMCX5, SYAP1, OTC,
ADAD1, WEE1, MAFG, JAK2, SIPA1L3, FHIP1A, ANAPC11, PPP2CA, ZNF354A, TMEM139, CBY3, CYFIP2, SLC2A3, ACYP2, WNK2, FBXO43, MRPL11, RNF4, MRPS18B, PYCR1, DTX3L, RPUSD1, UNKL, FAAP24, MRPS24,
SERF2, SYNCRIP, DDX1, CNTD1, CROT, RNF19B, PTCD3, ZBTB18, ITIH1, ADIPOR1, DRG2, BAIAP2L1, OLIG3, GFRA4, IFT70B, KCTD14, PHF24, TANC1, PMS2, SLC25A41, JAGN1, TPT1, APOBEC2, APOA4, KLHL27,
TRAPPC2, MEF2B, RNF112, ZNHIT1, SLC25A20, SCMH1, TYK2, EML4, NOP53, CBY2, SRP54, SVIL, TENT4A, BRSK2, TGIF2, RASL11B, SLC36A3, TELO2, NOTUM, KLC2, CFL2, SSU72, SYVN1, TMEM143, CASTOR1,
ISM1, CEP43, HPS6, WDFY2, EMILIN2, MRPL24, INSR, EHBP1, SIRT3, KASH5, SH3BGRL2, MYBPHL, SOX15, SLC4A10, ZNF691, P2RX4, SCYL1, SLC28A2, PDE6C, NTNG2, CCDC186, TM4SF4, PLEKHO1, DDX4, EIF2AK3,
HEXA, CD8A, LRRC14B, MLXIPL, TRIM68, TMEM135, MANBAL, FUT1, ZFP2, TMEM184C, NUDT5, ANTXR2, APLNR, ZMAT5, NLRP12, PLK1, TMEM208, RBPMS2, CFAP251, ATXN7L3, EPGN, KRT25, YPEL5, KCNE2, FBXO34,
SLU7, COXFA4L2, PELI2, NR1D1, CELA2A, FBLN7, CSNK2B, SLC22A25, CKB, FITM2, EEA1, S100A1, PRRG2, CCDC8, SCEL, CD70, BUD23, STN1, VPS41, CRLF1, LOC100129361, GLRX3, AIFM1, MOB1B, MREG,
PRR29, NHP2, MAP1LC3A, POLR1C, CCDC102A, FEM1A, DNASE1L1, BCDIN3D, ABHD16B, MINDY1, ICA1, RBBP4, ZFAT, VEGFD, ACTN4, ANKRD49, NUP54, FNDC10, UFM1, CD164L2, RNPEPL1, ATG2A, KCNB2, LCMT1, HEPH,
FBXW5, KDM8, WSB2, ATP6V1H, ABCB8, ADAMTSL4, STK38L, SGF29, ARL14EP, CCDC93, RNF126, BRICD5, PDZK1IP1, TIMM21, TBC1D2B, LPCAT4, MDGA1, AGMAT, KCNN4, ZNF277, SORT1, PC, STAT1, AGTR1, CAD,
RTBDN, ARHGEF2, PDIA5, NAA60, PRXL2C, P3H2, ABLIM2, MFSD6L, PARP10, CARMIL2, AGTPBP1, ASB13, GPAT2, SPATA3, ST8SIA5, DOCK3, GATAD2A, SCN1B, DEXI, S1PR4, FOXO4, UEVLD, MFAP4, BMAL1, ERCC6L2,
KIF12, ATP1A1
